GO term: regulation of intracellular lipid transport
Species: Saccharomyces cerevisiae S288C
Database: Gene Ontology annotations
Description: Any process that modulates the frequency, rate or extent of the directed movement of lipids within cells.
Identifier: GO:0032377
Parent terms: is a regulation of lipid transport; is a regulation of intracellular transport
Regulates: regulates intracellular lipid transport
Aspect: biological process
Evidence codes: IBA biological aspect of ancestor; IMP mutant phenotype

Genes annotated directly (2):
- SCS2 (phosphatidylinositol-binding protein SCS2): involved in, IMP PMID:12727870
- EMA19 (Ema19p): involved in, IBA
